# trigeminal ganglion development

Organism: Danio rerio
Source: FishEnrichr library Phenotype GeneRIF Predicted zscore
Set type: genes predicted for the term from their co-expression with genes already linked to it

Genes (25):
- bhlhe22 (basic helix-loop-helix family, member e22)
- ebf3a (EBF transcription factor 3a)
- stmn4 (stathmin-like 4)
- lrp2a (low density lipoprotein receptor-related protein 2a)
- nxph1 (neurexophilin 1)
- cdc42 (cell division cycle 42)
- appa (amyloid beta precursor protein a)
- vamp2 (vesicle-associated membrane protein 2)
- id4 (inhibitor of DNA binding 4)
- ldb2a (LIM domain binding 2a)
- gap43 (growth associated protein 43)
- eno2 (enolase 2)
- isl1a (ISL LIM homeobox 1a)
- hsp90aa1.2 (heat shock protein 90 alpha family class A member 1, tandem duplicate 2)
- kitb (KIT proto-oncogene, receptor tyrosine kinase b)
- tcf7l2 (transcription factor 7 like 2)
- zbtb33 (zinc finger and BTB domain containing 33)
- opn4.1 (opsin 4.1)
- vsx1 (visual system homeobox 1 homolog, chx10-like)
- kcnip3b (potassium voltage-gated channel interacting protein 3b)
- fabp7a (fatty acid binding protein 7, brain, a)
- rxfp1 (relaxin family peptide receptor 1)
- lhx4 (LIM homeobox 4)
- fez1 (fasciculation and elongation protein zeta 1 (zygin I))
- camk2n1a (calcium/calmodulin dependent protein kinase II inhibitor 1a)
